# RORA (RAR related orphan receptor A)

Organism: Homo sapiens
Source: ChEA3 tissue library, heart
Content: genes co-expressed with the factor in samples of this tissue

Co-expressed genes (300):
ZNF546, INO80D, ZBTB25, ZNF283, TTC21B, POLK, MYO9A, USF3, HERC1, ZBTB44, FNIP1, HYCC2, MTO1, ABCA5, RBMS3, N4BP2L2, MKLN1, CEP350, USP25, SMG1P1, FGD4, SLC16A10, MPV17L, MCPH1, PHC3,
MORC3, KLRD1, KIF1B, SYCP1, ZC3H12C, SLC25A16, FAM221A, ZNF674, LNPEP, LPP, RP11-9J18.1, SNX13, HLA-V, ZNF26, TCEANC2, ZNF470, CNOT6L, ZNF772, MYCBP2, UBN2, SMARCA2, NCMAP, CDKL5, ASB4, ZBTB20,
ANKAR, KAT6B, RALGAPA2, TULP4, ZNF562, ZNF780B, GPATCH2L, KRIT1, AGO3, CUL5, FGGY, CFAP107, ZNF333, ZNF793, MAP3K2, TMEM14EP, BCLAF3, VCPIP1, ASH1L, GIGYF2, ATP8A1, SAR1B, ZNF527, DIAPH2, ABCC9,
BIRC6, ZYG11B, ATAD2B, TMEM212, UBR3, HOOK3, SIDT1, ZNF615, WDFY3, KCNJ6, ZNF680, STK3, QTMAN, PUS7L, SENP7, DLEU1, KIF6, USP8, GK5, TRPM7, CTD-2540L5.9, CXCR6, XIAP, RP11-47I22.4, FOXN2,
RICTOR, GHR, NPM1P8, LRRC58, DGKE, PDE4D, SPATA31G1, POU5F2, ZFX, ERCC6L2, CPEB3, LRRC57, ZBTB16, ZNF774, AKAP9, ADAM32, GUCY1A2, NUGGC, ZNF548, DMD, AFF1, SMG1P3, SMG1, ZNF829, PIK3CA,
ZNF37A, PPP5D1P, ZNF37BP, ZNF568, BDP1, MINDY2, ZNF17, EML1, ZNF619, HYKK, DDX60L, KCNB1, ZNF490, HECTD1, HTN3, VPS13C, ZNF788P, CCDC122, CLK4, RP11-5N19.3, FCHO2, ZNF529, SPATA6L, DENND4C, NMNAT1,
KLF12, SSH2, TDRD3, USP45, ZNF431, CTD-2245F17.3, CPED1, ZNF805, APPL1, ESR1, SAG, BRD10, ZSCAN30, ADGRD2, MEF2C, EFCAB13, ANKRD26, NPFFR1, ZNF44, CEP85L, FOXP2, TMEM170B, EEF2K, CEP112, HELB,
HCFC2, BTBD8, REV3L, APOL4, ARFGEF1, ANKRD36C, ZNF407, AC000367.1, LONP2, SLC12A6, PEX1, PLCB1, CRYBG3, GLIPR1L2, AP005901.1, PDE6A, HECW2, DPY19L2P2, BMPR2, FAM135A, TCF4, NFIB, SOS2, RAPGEF2, GTPBP10,
SZT2, SERBP1P6, UBR1, WHAMMP2, ZNF141, LY9, HDAC9, BLTP1, ARHGAP5, RP11-169L17.3, NAPG, CH17-472G23.4, ZNF790, ATE1, ARL17B, SPG11, GPR137C, ZNF780A, DDX60, TRAPPC3L, EPC1, RAPGEF5, ANO5, TMEM106B, HDAC4,
RNF180, VWA8, RALGAPA1, DNAI4, UBR2, RASAL2, PCDHB11, KMT2E, RFTN2, HIPK3, BEST3, SIGLEC8, ITSN2, SETDB2, CCDC7, ZDHHC15, C8orf44, ZNF595, TMEM33, HYAL4, ASB3, PTPRG, TRIM72, PXMP4, ZNF717,
AL023806.1, BRAF, MRPS17P1, TPH2, KLHL24, ZNF782, RP11-153I24.5, FILIP1, OPRD1, ICA1L, XKR9, ITGAD, CDKAL1, SMG1P5, CAPS2, CCDC144BP, EXOC8, RP11-362F19.2, KIR3DX1, SLC60A2, DGKH, KLF8, ZNF91, DYRK1A, TNRC6B,
EPPIN, ZNF426, ARK2N, CTCFL, MPDZ, SETX, CRX, SLK, NXNL2, RP11-226E21.4, ZNF483, KIAA1217, SSTR2, KRABD5, HTRA4, PDE12, FSD1L, SLC25A53, SAMD8, ZNF573, HIVEP2, CCDC39, GPHN, PCNX1, PTAR1
